Organism: Caenorhabditis elegans
Source: Alliance of Genome Resources disease annotations
Evidence codes: IEA electronic annotation; IGI genetic interaction; IMP mutant phenotype

Associated genes (375):
- aak-1: implicated via orthology, IEA based on AMPKα (Dme)
- aak-2 (5'-AMP-activated protein kinase catalytic subunit alpha-2): implicated via orthology, IEA based on AMPKα (Dme)
- aap-1: marker via orthology, IEA based on Pik3r1 (Rno)
- abch-1 (ABC transporter domain-containing protein): marker via orthology, IEA based on Abcg5 (Rno)
- abcx-1: implicated via orthology, IEA based on ABCG8 (Hsa)
- abhd-5.1: implicated via orthology, IEA based on puml (Dme)
- abhd-5.2: implicated via orthology, IEA based on puml (Dme)
- abt-2: implicated via orthology, IEA based on ABCA1 (Hsa) | marker via orthology, IEA based on Abca1 (Rno)
- acl-6: marker via orthology, IEA based on Gpam (Rno)
- acn-1: implicated via orthology, IEA based on ACE (Hsa) | marker via orthology, IEA based on Ace (Rno)
- acox-1.1: marker via orthology, IEA based on Acox1 (Rno)
- acox-1.2: marker via orthology, IEA based on Acox1 (Rno)
- acox-1.3: marker via orthology, IEA based on Acox1 (Rno)
- acox-1.4: marker via orthology, IEA based on Acox1 (Rno)
- acox-1.5: marker via orthology, IEA based on Acox1 (Rno)
- acox-1.6: marker via orthology, IEA based on Acox1 (Rno)
- acs-13: marker via orthology, IEA based on ACSL1 (Hsa), Acsl1 (Rno)
- acs-20: marker via orthology, IEA based on SLC27A4 (Hsa), Slc27a1 (Rno)
- acs-22: marker via orthology, IEA based on SLC27A4 (Hsa), Slc27a1 (Rno)
- adah-1: marker via orthology, IEA based on ADA (Hsa)
- ador-1 (G-protein coupled receptors family 1 profile domain-containing protein): marker via orthology, IEA based on ADORA1 (Hsa)
- adpr-1: implicated via orthology, IEA based on adp (Dme) | implicated, IMP PMID:17767906
- adr-2: implicated via orthology, IEA based on Adarb1 (Rno)
- akt-1: marker via orthology, IEA based on AKT2 (Hsa), Akt2 (Rno)
- akt-2: marker via orthology, IEA based on AKT2 (Hsa), Akt2 (Rno)
- alh-1 (Aldehyde dehydrogenase domain-containing protein;aldehyde dehydrogenase (NAD(+))): implicated, IMP PMID:20157589
- apl-1: marker via orthology, IEA based on APP (Hsa)
- asic-1 (Degenerin-like protein asic-1): marker via orthology, IEA based on Scnn1a (Rno), Scnn1g (Rno)
- asic-2: marker via orthology, IEA based on Scnn1a (Rno), Scnn1g (Rno)
- asp-1: marker via orthology, IEA based on REN (Hsa)
- asp-12: marker via orthology, IEA based on REN (Hsa)
- asp-15: marker via orthology, IEA based on REN (Hsa)
- asp-16 (Peptidase A1 domain-containing protein): marker via orthology, IEA based on REN (Hsa)
- asp-17 (Aspartic protease 17): marker via orthology, IEA based on REN (Hsa)
- asp-18: marker via orthology, IEA based on REN (Hsa)
- asp-3: marker via orthology, IEA based on REN (Hsa)
- asp-4 (Aspartic protease 4): marker via orthology, IEA based on REN (Hsa)
- asp-5: marker via orthology, IEA based on REN (Hsa)
- asp-7: marker via orthology, IEA based on REN (Hsa)
- atgl-1: marker via orthology, IEA based on Pnpla3 (Rno) | implicated via orthology, IEA based on bmm (Dme)
- atp-2: implicated via orthology, IEA based on Atp5f1b (Rno)
- B0272.3: marker via orthology, IEA based on Hadh (Rno)
- bbs-1: implicated, IMP PMID:12118255 | implicated via orthology, IEA based on BBS1 (Hsa), Bbs1 (Mmu)
- bbs-2: implicated via orthology, IEA based on BBS2 (Hsa)
- bbs-4: implicated via orthology, IEA based on Bbs4 (Mmu); IEA based on BBS4 (Hsa)
- C01G5.5: marker via orthology, IEA based on AKR1C1 (Hsa), AKR1C2 (Hsa)
- C05C10.3: marker via orthology, IEA based on Oxct1 (Rno)
- C05C9.1: marker via orthology, IEA based on LBP (Hsa) | implicated via orthology, IEA based on Lbp (Rno)
- C06E8.5: implicated via orthology, IEA based on Lbp (Rno) | marker via orthology, IEA based on LBP (Hsa)
- C07D8.6: marker via orthology, IEA based on AKR1C1 (Hsa), AKR1C2 (Hsa)
- C27A7.3: implicated via orthology, IEA based on ENPP1 (Hsa)
- C35A11.4: implicated via orthology, IEA based on SLC2A1 (Hsa)
- C55C3.1: marker via orthology, IEA based on LBP (Hsa)
- C56G3.2: marker via orthology, IEA based on AKR1C1 (Hsa), AKR1C2 (Hsa)
- cah-6: marker via orthology, IEA based on Ca3 (Rno)
- cat-2: implicated via orthology, IEA based on TH (Hsa)
- cav-1: marker via orthology, IEA based on Cav1 (Rno), Cav2 (Rno)
- cdh-1: implicated via orthology, IEA based on ds (Dme)
- cdk-4: implicated via orthology, IEA based on CDK4 (Hsa)
- ced-9: marker via orthology, IEA based on Bcl2 (Rno)
- cki-1: marker via orthology, IEA based on Cdkn1b (Rno)
- cki-2: marker via orthology, IEA based on Cdkn1b (Rno)
- ckr-1: implicated via orthology, IEA based on CCKAR (Hsa), Cckar (Rno)
- ckr-2: implicated via orthology, IEA based on CCKAR (Hsa), Cckar (Rno)
- clp-1: implicated via orthology, IEA based on CalpA (Dme)
- clp-3 (Calpain catalytic domain-containing protein): implicated via orthology, IEA based on CalpA (Dme)
- clp-4: implicated via orthology, IEA based on CalpA (Dme)
- clp-6: implicated via orthology, IEA based on CalpA (Dme)
- clp-7: implicated via orthology, IEA based on CalpA (Dme)
- clpr-1: implicated via orthology, IEA based on CAPN10 (Hsa)
- clpr-3: implicated via orthology, IEA based on CAPN10 (Hsa)
- clpr-4: implicated via orthology, IEA based on CAPN10 (Hsa)
- cnd-1: marker via orthology, IEA based on NEUROD1 (Hsa)
- cnx-1: marker via orthology, IEA based on CANX (Hsa)
- cog-1 (Homeobox domain-containing protein): implicated via orthology, IEA based on HGTX (Dme)
- cpi-1 (Cystatin cpi-1): marker via orthology, IEA based on CST3 (Hsa), Cst3 (Rno)
- cpi-2: marker via orthology, IEA based on CST3 (Hsa), Cst3 (Rno)
- cpt-1: marker via orthology, IEA based on Cpt1a (Rno)
- cri-2: marker via orthology, IEA based on TIMP1 (Hsa)
- cst-1: implicated via orthology, IEA based on hpo (Dme)
- cst-2 (Serine/threonine-protein kinase cst-1): implicated via orthology, IEA based on hpo (Dme)
- cwn-1: implicated via orthology, IEA based on wg (Dme)
- cyp-14A1: marker via orthology, IEA based on Cyp2b1 (Rno), Cyp2e1 (Rno)
- cyp-14A2: marker via orthology, IEA based on Cyp2b1 (Rno), Cyp2e1 (Rno)
- cyp-14A4: marker via orthology, IEA based on Cyp2b1 (Rno), Cyp2e1 (Rno)
- cyp-14A5: marker via orthology, IEA based on Cyp2b1 (Rno), Cyp2e1 (Rno)
- cyp-23A1: implicated via orthology, IEA based on CYP2R1 (Hsa) | marker via orthology, IEA based on Cyp2b1 (Rno), Cyp2e1 (Rno)
- cyp-33A1: marker via orthology, IEA based on Cyp2b1 (Rno), Cyp2e1 (Rno) | implicated via orthology, IEA based on CYP2R1 (Hsa)
- cyp-33B1: implicated via orthology, IEA based on CYP2R1 (Hsa) | marker via orthology, IEA based on Cyp2b1 (Rno), Cyp2e1 (Rno)
- cyp-33C1 (CYtochrome P450 family): marker via orthology, IEA based on Cyp2b1 (Rno), Cyp2e1 (Rno) | implicated via orthology, IEA based on CYP2R1 (Hsa)
- cyp-33C11: implicated via orthology, IEA based on CYP2R1 (Hsa) | marker via orthology, IEA based on Cyp2b1 (Rno), Cyp2e1 (Rno)
- cyp-33C12: marker via orthology, IEA based on Cyp2b1 (Rno), Cyp2e1 (Rno) | implicated via orthology, IEA based on CYP2R1 (Hsa)
- cyp-33C2: marker via orthology, IEA based on Cyp2b1 (Rno), Cyp2e1 (Rno) | implicated via orthology, IEA based on CYP2R1 (Hsa)
- cyp-33C3 (CYtochrome P450 family): implicated via orthology, IEA based on CYP2R1 (Hsa) | marker via orthology, IEA based on Cyp2b1 (Rno), Cyp2e1 (Rno)
- cyp-33C4: implicated via orthology, IEA based on CYP2R1 (Hsa) | marker via orthology, IEA based on Cyp2b1 (Rno), Cyp2e1 (Rno)
- cyp-33C5: implicated via orthology, IEA based on CYP2R1 (Hsa) | marker via orthology, IEA based on Cyp2b1 (Rno), Cyp2e1 (Rno)
- cyp-33C6: marker via orthology, IEA based on Cyp2b1 (Rno), Cyp2e1 (Rno) | implicated via orthology, IEA based on CYP2R1 (Hsa)
- cyp-33C7 (CYtochrome P450 family): marker via orthology, IEA based on Cyp2b1 (Rno), Cyp2e1 (Rno) | implicated via orthology, IEA based on CYP2R1 (Hsa)
- cyp-33C8: marker via orthology, IEA based on Cyp2b1 (Rno), Cyp2e1 (Rno) | implicated via orthology, IEA based on CYP2R1 (Hsa)
- cyp-33C9: implicated via orthology, IEA based on CYP2R1 (Hsa) | marker via orthology, IEA based on Cyp2b1 (Rno), Cyp2e1 (Rno)
- cyp-33D1: implicated via orthology, IEA based on CYP2R1 (Hsa)
- cyp-33D3 (CYtochrome P450 family): implicated via orthology, IEA based on CYP2R1 (Hsa)
- cyp-33E1 (CYtochrome P450 family): marker via orthology, IEA based on Cyp2b1 (Rno), Cyp2e1 (Rno) | implicated via orthology, IEA based on CYP2R1 (Hsa)
- cyp-33E2: marker via orthology, IEA based on Cyp2b1 (Rno), Cyp2e1 (Rno) | implicated via orthology, IEA based on CYP2R1 (Hsa)
- cyp-34A1: implicated via orthology, IEA based on CYP2R1 (Hsa) | marker via orthology, IEA based on Cyp2b1 (Rno), Cyp2e1 (Rno)
- cyp-34A10: implicated via orthology, IEA based on CYP2R1 (Hsa) | marker via orthology, IEA based on Cyp2b1 (Rno), Cyp2e1 (Rno)
- cyp-34A2: marker via orthology, IEA based on Cyp2b1 (Rno), Cyp2e1 (Rno) | implicated via orthology, IEA based on CYP2R1 (Hsa)
- cyp-34A5: marker via orthology, IEA based on Cyp2b1 (Rno), Cyp2e1 (Rno) | implicated via orthology, IEA based on CYP2R1 (Hsa)
- cyp-34A6: marker via orthology, IEA based on Cyp2b1 (Rno), Cyp2e1 (Rno) | implicated via orthology, IEA based on CYP2R1 (Hsa)
- cyp-34A7: marker via orthology, IEA based on Cyp2b1 (Rno), Cyp2e1 (Rno) | implicated via orthology, IEA based on CYP2R1 (Hsa)
- cyp-34A8: implicated via orthology, IEA based on CYP2R1 (Hsa) | marker via orthology, IEA based on Cyp2b1 (Rno), Cyp2e1 (Rno)
- cyp-34A9: marker via orthology, IEA based on Cyp2b1 (Rno), Cyp2e1 (Rno) | implicated via orthology, IEA based on CYP2R1 (Hsa)
- cyp-35A1: marker via orthology, IEA based on Cyp2b1 (Rno), Cyp2e1 (Rno) | implicated via orthology, IEA based on CYP2R1 (Hsa)
- cyp-35A2: marker via orthology, IEA based on Cyp2b1 (Rno), Cyp2e1 (Rno) | implicated via orthology, IEA based on CYP2R1 (Hsa)
- cyp-35A3: implicated via orthology, IEA based on CYP2R1 (Hsa) | marker via orthology, IEA based on Cyp2b1 (Rno), Cyp2e1 (Rno)
- cyp-35A4: marker via orthology, IEA based on Cyp2b1 (Rno), Cyp2e1 (Rno) | implicated via orthology, IEA based on CYP2R1 (Hsa)
- cyp-35A5: marker via orthology, IEA based on Cyp2b1 (Rno), Cyp2e1 (Rno) | implicated via orthology, IEA based on CYP2R1 (Hsa)
- cyp-35B1 (CYtochrome P450 family): marker via orthology, IEA based on Cyp2b1 (Rno), Cyp2e1 (Rno) | implicated via orthology, IEA based on CYP2R1 (Hsa)
- cyp-35B2: implicated via orthology, IEA based on CYP2R1 (Hsa) | marker via orthology, IEA based on Cyp2b1 (Rno), Cyp2e1 (Rno)
- cyp-35B3: marker via orthology, IEA based on Cyp2b1 (Rno), Cyp2e1 (Rno) | implicated via orthology, IEA based on CYP2R1 (Hsa)
- cyp-35C1: implicated via orthology, IEA based on CYP2R1 (Hsa) | marker via orthology, IEA based on Cyp2b1 (Rno), Cyp2e1 (Rno)
- cyp-35D1: implicated via orthology, IEA based on CYP2R1 (Hsa) | marker via orthology, IEA based on Cyp2b1 (Rno), Cyp2e1 (Rno)
- cyp-36A1: implicated via orthology, IEA based on CYP2R1 (Hsa) | marker via orthology, IEA based on Cyp2b1 (Rno), Cyp2e1 (Rno)
- cyp-44A1: implicated via orthology, IEA based on CYP27B1 (Hsa)
- dach-1: marker via orthology, IEA based on Cyp2b1 (Rno), Cyp2e1 (Rno) | implicated via orthology, IEA based on CYP2R1 (Hsa)
- daf-16: marker via orthology, IEA based on Foxo3 (Rno)
- daf-2: implicated via orthology, IEA based on INSR (Hsa) | marker via orthology, IEA based on Igf1r (Rno)
- daf-22 (Non-specific lipid-transfer protein-like 2): implicated, IMP (ok693) PMID:20176933
- daf-9: marker via orthology, IEA based on Cyp2b1 (Rno), Cyp2e1 (Rno)
- dat-1: implicated via orthology, IEA based on SLC6A3 (Hsa)
- dct-1: marker via orthology, IEA based on Bnip3 (Rno)
- deg-1: marker via orthology, IEA based on Scnn1a (Rno), Scnn1g (Rno)
- del-1 (Amiloride-sensitive sodium channel subunit alpha;Degenerin del-1): marker via orthology, IEA based on Scnn1a (Rno), Scnn1g (Rno)
- del-4: marker via orthology, IEA based on Scnn1a (Rno), Scnn1g (Rno)
- dhrr-1: implicated via orthology, IEA based on GLP1R (Hsa) | marker via orthology, IEA based on Glp1r (Rno)
- dhs-28: implicated, IMP (hj8) PMID:20176933
- dop-1 (Dopamine receptor 1): marker via orthology, IEA based on Drd1 (Rno)
- dop-2: marker via orthology, IEA based on Drd2 (Rno) | implicated via orthology, IEA based on DRD2 (Hsa)
- dop-3: implicated via orthology, IEA based on DRD2 (Hsa)
- dpy-22: implicated via orthology, IEA based on kto (Dme)
- dsc-4: implicated via orthology, IEA based on MTTP (Hsa)
- egl-15: marker via orthology, IEA based on FGFR1 (Hsa), Fgfr1 (Rno)
- egl-21: implicated via orthology, IEA based on CPE (Hsa), Cpe (Mmu)
- egl-30: implicated via orthology, IEA based on Gαq (Dme)
- egl-4: marker via orthology, IEA based on Prkg1 (Rno)
- eif-6: implicated, IMP PMID:34492009
- emb-9 (Collagen alpha-1(IV) chain): marker via orthology, IEA based on Col4a1 (Rno)
- enpp-1: implicated via orthology, IEA based on ENPP1 (Hsa)
- ets-8: implicated via orthology, IEA based on Ets96B (Dme)
- exc-15: marker via orthology, IEA based on AKR1C1 (Hsa), AKR1C2 (Hsa)
- F01G10.10: marker via orthology, IEA based on LBP (Hsa) | implicated via orthology, IEA based on Lbp (Rno)
- F02D8.4: marker via orthology, IEA based on CPB2 (Hsa)
- F13B12.2: implicated via orthology, IEA based on SLC2A1 (Hsa)
- F15E6.6: marker via orthology, IEA based on Xdh (Rno)
- F32H2.6: marker via orthology, IEA based on FASN (Hsa)
- F33D4.4: implicated via orthology, IEA based on ifc (Dme)
- F38B2.4: marker via orthology, IEA based on AK1 (Hsa)
- F53F1.2: marker via orthology, IEA based on AKR1C1 (Hsa), AKR1C2 (Hsa)
- F53H8.3: implicated via orthology, IEA based on SLC2A1 (Hsa)
- F54C8.1: marker via orthology, IEA based on Hadh (Rno)
- F58F12.1: implicated via orthology, IEA based on Atp5f1d (Rno)
- faah-1: implicated via orthology, IEA based on FAAH (Hsa)
- faah-2: implicated via orthology, IEA based on FAAH (Hsa)
- faah-3: implicated via orthology, IEA based on FAAH (Hsa)
- faah-4: implicated via orthology, IEA based on FAAH (Hsa)
- faah-5: implicated via orthology, IEA based on FAAH (Hsa)
- faah-6: implicated via orthology, IEA based on FAAH (Hsa)
- fasn-1: marker via orthology, IEA based on FASN (Hsa)
- fat-3: marker via orthology, IEA based on Fads1 (Rno)
- fat-4: marker via orthology, IEA based on Fads1 (Rno)
- fbf-2: implicated, IMP PMID:34492009
- fdgt-1: implicated via orthology, IEA based on SLC2A1 (Hsa)
- fli-1: implicated via orthology, IEA based on fliI (Dme)
- fzo-1: marker via orthology, IEA based on MFN2 (Hsa), Mfn2 (Rno)
- gad-3 (putative aldehyde oxidase gad-3): marker via orthology, IEA based on Xdh (Rno)
- gcy-1: implicated via orthology, IEA based on Gucy2c (Mmu)
- gcy-14: implicated via orthology, IEA based on Gucy2c (Mmu)
- gcy-2: implicated via orthology, IEA based on Gucy2c (Mmu)
- gcy-20: implicated via orthology, IEA based on Gucy2c (Mmu)
- gcy-22: implicated via orthology, IEA based on Gucy2c (Mmu)
- gcy-3: implicated via orthology, IEA based on Gucy2c (Mmu)
- gfat-1: implicated via orthology, IEA based on GFPT1 (Hsa)
- gfat-2: implicated via orthology, IEA based on GFPT1 (Hsa)
- gln-1: implicated via orthology, IEA based on Glul (Rno)
- gln-2 (putative glutamine synthetase): implicated via orthology, IEA based on Glul (Rno)
- gln-3: implicated via orthology, IEA based on Glul (Rno)
- gln-5: implicated via orthology, IEA based on Glul (Rno)
- gln-6: implicated via orthology, IEA based on Glul (Rno)
- glp-1: implicated, IMP PMID:34492009
- glrx-10: marker via orthology, IEA based on Glrx (Rno)
- gnrr-1: implicated via orthology, IEA based on AkhR (Dme)
- gon-1: implicated, IMP PMID:34492009
- got-2.1: marker via orthology, IEA based on Got2 (Rno)
- got-2.2: marker via orthology, IEA based on Got2 (Rno)
- gpc-1: implicated via orthology, IEA based on Gγ1 (Dme)
- gpd-1: marker via orthology, IEA based on Gapdh (Rno)
- gpd-2: marker via orthology, IEA based on Gapdh (Rno)
- gpd-3: marker via orthology, IEA based on Gapdh (Rno)
- gpd-4 (Glyceraldehyde-3-phosphate dehydrogenase 4): marker via orthology, IEA based on Gapdh (Rno)
- gpx-3: marker via orthology, IEA based on Gpx1 (Rno), Gpx3 (Rno)
- gpx-4: marker via orthology, IEA based on Gpx1 (Rno), Gpx3 (Rno)
- gpx-5: marker via orthology, IEA based on Gpx1 (Rno), Gpx3 (Rno)
- gsa-1: implicated via orthology, IEA based on GNAS (Hsa)
- gspd-1: marker via orthology, IEA based on G6pd (Rno)
- gst-10: implicated, IMP PMID:20157589
- hda-4: marker via orthology, IEA based on HDAC4 (Hsa)
- hda-6: implicated via orthology, IEA based on HDAC6 (Dme)
- hif-1: marker via orthology, IEA based on HIF1A (Hsa)
- hlh-1: marker via orthology, IEA based on Myod1 (Rno), Myog (Rno)
- hlh-2: implicated, IMP PMID:34492009
- hlh-34: implicated via orthology, IEA based on SIM1 (Hsa), Sim1 (Mmu)
- hmg-5 (HMG box-containing protein 5): marker via orthology, IEA based on TFAM (Hsa), Tfam (Rno)
- hmgs-1: marker via orthology, IEA based on Hmgcs1 (Rno)
- hmp-2: implicated via orthology, IEA based on arm (Dme)
- hosl-1: marker via orthology, IEA based on Lipe (Rno)
- hsp-1: implicated via orthology, IEA based on HSPA1B (Hsa)
- hxk-1: implicated via orthology, IEA based on Hk1 (Rno); IEA based on Gck (Rno), HK2 (Hsa) | marker via orthology, IEA based on Hk2 (Rno)
- hxk-2: implicated via orthology, IEA based on HK1 (Hsa), HK2 (Hsa); IEA based on Hk1 (Rno) | marker via orthology, IEA based on Hk2 (Rno)
- hxk-3: marker via orthology, IEA based on Hk2 (Rno) | implicated via orthology, IEA based on Gck (Rno), HK1 (Hsa), HK2 (Hsa); IEA based on Hk1 (Rno)
- inpp-1: marker via orthology, IEA based on Inpp5e (Rno)
- itr-1: implicated via orthology, IEA based on Itpr (Dme)
- K03B8.6: marker via orthology, IEA based on MMP9 (Hsa)
- K08B4.7: marker via orthology, IEA based on CST3 (Hsa)
- K08F9.1: implicated via orthology, IEA based on SLC2A1 (Hsa)
- kat-1 (Acetyl-CoA acetyltransferase homolog, mitochondrial): implicated, IMP PMID:16462744
- klf-3: implicated, IMP (ok1975) PMID:19427851
- lbp-5: marker via orthology, IEA based on FABP3 (Hsa)
- lbp-6: marker via orthology, IEA based on FABP3 (Hsa)
- lbp-7: marker via orthology, IEA based on FABP3 (Hsa)
- lbp-8 (Fatty acid-binding protein homolog 8): marker via orthology, IEA based on FABP3 (Hsa)
- let-19: implicated via orthology, IEA based on skd (Dme)
- let-355: implicated, IMP PMID:34492009
- let-363: marker via orthology, IEA based on Mtor (Rno)
- let-767: implicated, IMP PMID:34492009
- lgc-36: implicated via orthology, IEA based on Gabra6 (Rno)
- lgc-37: implicated via orthology, IEA based on Gabra6 (Rno)
- lid-1: implicated via orthology, IEA based on puml (Dme)
- lin-44: implicated via orthology, IEA based on WNT10B (Hsa)
- lpin-1: implicated, IMP (ok2761) PMID:19494126
- maoc-1: implicated, IMP (hj13) PMID:20176933
- mboa-2: implicated via orthology, IEA based on DGAT1 (Hsa)
- mec-10: marker via orthology, IEA based on Scnn1a (Rno), Scnn1g (Rno)
- mec-4: marker via orthology, IEA based on Scnn1a (Rno), Scnn1g (Rno)
- mec-6: marker via orthology, IEA based on Pon2 (Rno)
- mif-1: marker via orthology, IEA based on MIF (Hsa)
- mml-1 (BHLH domain-containing protein;Protein WBSCR14 homolog): marker via orthology, IEA based on MLXIPL (Hsa)
- mpk-1: marker via orthology, IEA based on MAPK1 (Hsa), MAPK3 (Hsa)
- mys-1: implicated, IMP PMID:34492009
- ndub-6: marker via orthology, IEA based on Ndufb6 (Rno)
- nhr-114: implicated via orthology, IEA based on NR1H3 (Hsa) | marker via orthology, IEA based on Nr1h3 (Rno)
- nhr-159: marker via orthology, IEA based on Nr1h4 (Rno)
- nhr-188: marker via orthology, IEA based on Nr1h4 (Rno)
- nhr-189: marker via orthology, IEA based on Nr1h4 (Rno)
- nhr-208: implicated via orthology, IEA based on NR1H3 (Hsa)
- nhr-247: implicated via orthology, IEA based on NR1H2 (Hsa)
- nhr-253: marker via orthology, IEA based on Nr1h4 (Rno)
- nhr-274: marker via orthology, IEA based on Nr1h3 (Rno)
- nhr-49: implicated, IMP (nr2041) PMID:15719061
- nhx-2: marker via orthology, IEA based on Slc9a3 (Rno)
- nhx-3: marker via orthology, IEA based on Slc9a3 (Rno)
- nhx-6: marker via orthology, IEA based on Slc9a3 (Rno)
- nhx-9: marker via orthology, IEA based on Slc9a3 (Rno)
- nkb-1: implicated via orthology, IEA based on Atp4b (Rno)
- nkb-3: implicated via orthology, IEA based on Atp4b (Rno)
- nmur-2: implicated via orthology, IEA based on PK1-R (Dme)
- nnt-1: marker via orthology, IEA based on Nnt (Rno)
- npr-1: implicated via orthology, IEA based on Prlhr (Rno)
- npr-10: implicated via orthology, IEA based on Prlhr (Rno)
- npr-11: implicated via orthology, IEA based on Npy1r (Mmu) | marker via orthology, IEA based on Npy1r (Rno)
- npr-12: marker via orthology, IEA based on Npy1r (Rno) | implicated via orthology, IEA based on Npy1r (Mmu)
- npr-13: implicated via orthology, IEA based on Prlhr (Rno)
- npr-17: marker via orthology, IEA based on Mchr1 (Rno)
- npr-24: implicated via orthology, IEA based on OPRM1 (Hsa), Oprm1 (Rno) | marker via orthology, IEA based on Mchr1 (Rno), Oprm1 (Rno)
- npr-28: implicated via orthology, IEA based on OPRM1 (Hsa)
- npr-3: implicated via orthology, IEA based on Prlhr (Rno)
- npr-4: implicated via orthology, IEA based on Prlhr (Rno)
- npr-5: implicated via orthology, IEA based on Prlhr (Rno)
- npr-6: implicated via orthology, IEA based on NPY2R (Hsa), Prlhr (Rno)
- npr-7: implicated via orthology, IEA based on NPY5R (Hsa), Prlhr (Rno); IEA based on NPY5R (Hsa)
- npr-8: implicated via orthology, IEA based on NPY5R (Hsa) | marker via orthology, IEA based on Npy5r (Rno)
- npr-9: implicated via orthology, IEA based on GALR1 (Hsa)
- nst-1: implicated, IMP PMID:34492009
- ntfc-1: implicated, IMP PMID:34492009
- nucb-1: marker via orthology, IEA based on Nucb2 (Rno)
- octr-1: implicated via orthology, IEA based on ADRA2B (Hsa)
- paqr-1: marker via orthology, IEA based on ADIPOR1 (Hsa), Adipor1 (Rno), Adipor2 (Rno); IEA based on Adipor2 (Rno)
- paqr-2 (Adiponectin receptor protein): marker via orthology, IEA based on ADIPOR1 (Hsa), Adipor1 (Rno), Adipor2 (Rno); IEA based on Adipor2 (Rno)
- par-4: marker via orthology, IEA based on Stk11 (Rno)
- pde-3: marker via orthology, IEA based on Pde3a (Rno)
- pdp-1 (PPM-type phosphatase domain-containing protein): implicated via orthology, IEA based on PDP1 (Hsa)
- pept-1: implicated, IMP (lg601) PMID:19621081
- pho-1: implicated, IMP PMID:34492009
- pkc-2: marker via orthology, IEA based on Prkcb (Rno)
- pkc-3: implicated via orthology, IEA based on Prkci (Mmu)
- plx-2: implicated via orthology, IEA based on PlexB (Dme)
- pod-1: implicated via orthology, IEA based on pod1 (Dme)
- pod-2: marker via orthology, IEA based on Acacb (Rno)
- poml-2: marker via orthology, IEA based on Pon2 (Rno)
- poml-3: marker via orthology, IEA based on Pon2 (Rno)
- poml-4: marker via orthology, IEA based on Pon2 (Rno)
- pop-1: implicated, IMP PMID:34492009
- pros-1: implicated via orthology, IEA based on Prox1 (Mmu)
- prx-10: implicated, IMP (hj21) PMID:20176933
- ptl-1: implicated via orthology, IEA based on Mapt (Rno)
- ptp-3: marker via orthology, IEA based on PTPRF (Hsa), Ptprf (Rno)
- puf-8: implicated, IMP PMID:34492009
- R04A9.7: marker via orthology, IEA based on Rps6kb1 (Rno)
- R09B5.11: implicated via orthology, IEA based on SLC2A1 (Hsa)
- rab-7: implicated, IMP PMID:17762880
- rbg-3: implicated, IGI PMID:16054097
- rho-1: marker via orthology, IEA based on Rhoa (Rno)
- ric-4: implicated via orthology, IEA based on Snap25 (Mmu)
- rig-4 (Protein sidekick homolog): implicated via orthology, IEA based on sdk (Dme)
- rme-1: marker via orthology, IEA based on Ehd1 (Rno)
- rpac-19: implicated, IMP PMID:34492009
- rpt-5: implicated, IMP PMID:34492009
- rsks-1: marker via orthology, IEA based on Rps6kb1 (Rno)
- sbp-1: marker via orthology, IEA based on Srebf1 (Rno), Srebf2 (Rno)
- scav-1: marker via orthology, IEA based on Cd36 (Rno)
- scav-3: marker via orthology, IEA based on Cd36 (Rno)
- scav-4 (SCAVenger receptor (CD36 family) related): marker via orthology, IEA based on Cd36 (Rno)
- scav-5 (SCAVenger receptor (CD36 family) related): marker via orthology, IEA based on Cd36 (Rno)
- scav-6: marker via orthology, IEA based on Cd36 (Rno)
- scrm-1: implicated via orthology, IEA based on Plscr3 (Mmu)
- scrm-2: implicated via orthology, IEA based on Plscr3 (Mmu)
- scrm-3: implicated via orthology, IEA based on Plscr3 (Mmu)
- scrm-4: implicated via orthology, IEA based on Plscr3 (Mmu)
- sdn-1: marker via orthology, IEA based on Sdc1 (Rno)
- sec-16A.1: implicated via orthology, IEA based on Sec16 (Dme)
- sec-16A.2: implicated via orthology, IEA based on Sec16 (Dme)
- ser-1: implicated via orthology, IEA based on HTR2A (Hsa)
- ser-4: marker via orthology, IEA based on Htr1b (Rno)
- sex-1 (Steroid hormone receptor family member cnr14): implicated via orthology, IEA based on PPARG (Hsa) | marker via orthology, IEA based on Pparg (Rno)
- sir-2.1: marker via orthology, IEA based on Sirt1 (Rno)
- sir-2.4: marker via orthology, IEA based on Sirt6 (Rno)
- skn-1: marker via orthology, IEA based on NFE2L2 (Hsa)
- sknr-1 (BZIP domain-containing protein): marker via orthology, IEA based on NFE2L2 (Hsa)
- snf-6: implicated via orthology, IEA based on SLC6A14 (Hsa)
- sorb-1: implicated via orthology, IEA based on SORBS1 (Hsa)
- sphk-1: implicated via orthology, IEA based on Sk2 (Dme)
- spl-1: implicated via orthology, IEA based on Sply (Dme)
- spl-2: implicated via orthology, IEA based on Sply (Dme)
- spl-3: implicated via orthology, IEA based on Sply (Dme)
- srdf-2.1: marker via orthology, IEA based on Srd5a1 (Rno)
- srdf-2.2: marker via orthology, IEA based on Srd5a1 (Rno)
- srp-2: implicated via orthology, IEA based on AGT (Hsa)
- srp-6: implicated via orthology, IEA based on AGT (Hsa), Serpina12 (Rno); IEA based on AGT (Hsa)
- srp-7: implicated via orthology, IEA based on AGT (Hsa); IEA based on AGT (Hsa), Serpina12 (Rno)
- srp-8: implicated via orthology, IEA based on AGT (Hsa); IEA based on AGT (Hsa), Serpina12 (Rno)
- sta-1: implicated via orthology, IEA based on STAT3 (Hsa), Stat3 (Rno), Stat4 (Rno)
- stim-1: implicated via orthology, IEA based on Stim (Dme)
- sur-5: marker via orthology, IEA based on Aacs (Rno)
- T06A4.1: marker via orthology, IEA based on CPB2 (Hsa)
- T15B7.1: marker via orthology, IEA based on Fgg (Rno)
- T19C3.5: marker via orthology, IEA based on LBP (Hsa) | implicated via orthology, IEA based on Lbp (Rno)
- T28F3.5: marker via orthology, IEA based on Acacb (Rno)
- tig-2: implicated via orthology, IEA based on gbb (Dme)
- tol-1: implicated via orthology, IEA based on Tlr4 (Rno)
- tpa-1: marker via orthology, IEA based on Prkcd (Rno)
- ttm-5: implicated via orthology, IEA based on ifc (Dme)
- tub-1 (Tubby protein homolog 1): implicated via orthology, IEA based on TUB (Hsa), Tub (Mmu) | implicated, IMP (nr2044) PMID:16054097; IMP (nr2004) PMID:16054097; IGI PMID:16054097
- unc-105: marker via orthology, IEA based on Scnn1a (Rno), Scnn1g (Rno)
- unc-8: marker via orthology, IEA based on Scnn1a (Rno), Scnn1g (Rno)
- vhl-1: marker via orthology, IEA based on VHL (Hsa)
- W01C8.5: marker via orthology, IEA based on THBD (Hsa)
- W03F9.4: marker via orthology, IEA based on Cpt1a (Rno)
- xdh-1: marker via orthology, IEA based on Xdh (Rno)
- Y39G8B.1 (NADP-dependent oxidoreductase domain-containing protein): marker via orthology, IEA based on AKR1C1 (Hsa), AKR1C2 (Hsa)
- Y42H9AR.1 (PDZ GRASP-type domain-containing protein): implicated via orthology, IEA based on Grasp65 (Dme)
- Y69A2AR.18: marker via orthology, IEA based on ATP5F1C (Hsa)
- Y71G10AR.4: marker via orthology, IEA based on Slc10a1 (Rno)
- Y92H12A.5: implicated via orthology, IEA based on THADA (Dme)
- Y94H6A.7: implicated via orthology, IEA based on ACP1 (Hsa)
- ZC443.1: marker via orthology, IEA based on AKR1C1 (Hsa), AKR1C2 (Hsa)
- zfh-2: implicated, IMP PMID:34492009

Further genes annotated to more specific terms (26):
- acs-19 (Acetyl-coenzyme A synthetase)
- aqp-1 (Aquaporin)
- aqp-2 (Aquaporin-9)
- aqp-3 (Aquaporin-3)
- aqp-7 (Aquaporin-9)
- aqp-8 (Aquaporin-9)
- ctnb-1 (Beta-catenin-like protein 1 N-terminal domain-containing protein)
- ddx-17 (RNA helicase)
- eif-2gamma (protein-synthesizing GTPase)
- F11D5.5 (MFS domain-containing protein)
- F11D5.7 (Major facilitator superfamily (MFS) profile domain-containing protein)
- gex-2 (Cytoplasmic FMR1-interacting protein homolog)
- gldi-2 (EGF-like domain-containing protein)
- hmgr-1 (3-hydroxy-3-methylglutaryl coenzyme A reductase)
- K09C4.1 (MFS domain-containing protein;Major facilitator superfamily (MFS) profile domain-containing protein)
- K09C4.4 (Major facilitator superfamily (MFS) profile domain-containing protein)
- K09C4.5 (Major facilitator superfamily (MFS) profile domain-containing protein)
- mbk-1 (Dual specificity tyrosine-phosphorylation-regulated kinase mbk-1)
- nhr-2 (Nuclear hormone receptor family member nhr-2)
- sca-1 (Calcium-transporting ATPase)
- scav-2 (SCAVenger receptor (CD36 family) related)
- slcf-2 (Major facilitator superfamily (MFS) profile domain-containing protein)
- snr-2 (putative small nuclear ribonucleoprotein-associated protein B)
- try-3 (Peptidase S1 domain-containing protein)
- vps-13A (Vacuolar protein sorting-associated protein 13)
- Y6B3B.9 (C2H2-type domain-containing protein;TRAM domain-containing protein)

Disease: obesity
An overnutrition that is characterized by excess body fat, traditionally defined as an elevated ratio of weight to height (specifically 30 kilograms per meter squared), has material basis in a multifactorial etiology related to excess nutrition intake, decreased caloric utilization, and genetic susceptibility, and possibly medications and certain disorders of metabolism, endocrine function, and mental illness.
Identifier: DOID:9970
Synonyms: obesity disorder
Parent terms: is a overnutrition; is a Overweight
Child terms with annotated genes: MEHMO syndrome (1); Wilson-Turner syndrome (1); Cohen syndrome (1); morbid obesity (56); Prader-Willi syndrome (3); Abdominal Obesity (22)
